Organism: Homo sapiens
Source: Probes & Drugs

Targets (7):
- ADRA1A (adrenoceptor alpha 1A): antagonist; biochemical pActivity 8.4
- ADRA1B (adrenoceptor alpha 1B): antagonist; biochemical pActivity 7.1
- ADRA1D (adrenoceptor alpha 1D): inhibitor, antagonist; biochemical pActivity 6.5
- ADRA2A (adrenoceptor alpha 2A): biochemical pActivity 5.65
- ADRA2B (adrenoceptor alpha 2B): inhibitor; biochemical pActivity 6.28
- ADRA2C (adrenoceptor alpha 2C): inhibitor; biochemical pActivity 6.32
- HTR7 (5-hydroxytryptamine receptor 7): biochemical pActivity 8.3

Compound: INDORAMIN
